# UUCCGGC

Organism: Homo sapiens
Source: miEAA, miRBase Seed family mature

microRNAs (1):
- hsa-miR-1180-3p
